congenital hemolytic anemia
Drosophila melanogaster, Alliance of Genome Resources disease annotations

Hemolytic anemia due to various intrinsic defects of the erythrocyte.

Identifier: DOID:589
Synonyms: ANEMIA, NEONATAL HEMOLYTIC, FATAL AND NEAR-FATAL; congenital hemolytic anaemia; congenital hemolytic anemias; FAMILIAL HEMOLYTIC ANEMIA; hereditary hemolytic anaemia; Hereditary Hemolytic Anemia
Parent terms: is a physical disorder; is a hemolytic anemia
Child terms with annotated genes: overhydrated hereditary stomatocytosis (1); dehydrated hereditary stomatocytosis (2); X-linked congenital hemolytic anemia (2); hereditary spherocytosis (6); congenital dyserythropoietic anemia (9); hereditary elliptocytosis (5); hemoglobinopathy (36); congenital nonspherocytic hemolytic anemia (19); glucosephosphate dehydrogenase deficiency (3)
Evidence codes: IEA electronic annotation

Associated genes (4):
- Ae2 (Anion exchanger 2): implicated via orthology, IEA based on SLC4A1 (Hsa)
- glob1 (globin 1): implicated via orthology, IEA based on HBB (Hsa)
- Pgi (Phosphoglucose isomerase): implicated via orthology, IEA based on GPI (Hsa)
- Rh50 (Rh50): implicated via orthology, IEA based on RHCE (Hsa)

Further genes annotated to more specific terms (63):
pav, CG7362, GstT2, CG12713, CG7140, Pu, Cortactin, Cyp303a1, Hex-A, Cph, CG7560, CG7069, Gpxl, cN-IIIB, Hex-t2, CG4301, Gss2, Ak1, Pbgs, Nos, GstT4, PyK, CG5946, RacGAP84C, beta-Spec,
LBR, GstT3, Hmbs, Snmp1, dia, Piezo, HBS1, Cyp305a1, Eph, CG9981, Tpi, Snmp2, Zw, alpha-Spec, dlt, cora, CG5902, GstT1, Cyt-b5, CG2964, Sec23, Cyp18a1, Hex-C, hts, alpha-Man-IIa,
srp, Lpin, Ho, GATAd, Gclc, Ank, XNP, Ndae1, Cyp304a1, tum, Pzl, PPP1R15, Gss1
